# MP_TELENCEPHALON_HYPOPLASIA

Organism: Mus musculus
Source: MSigDB 2026.2.Mm, Mammalian Phenotype Ontology

decrease in the number of normal cells in normal arrangement in the telencephalon, typically resulting in decreased size

Members (9):
- Lias (lipoic acid synthetase)
- Mycn (Mycn proto-oncogene, bHLH transcription factor)
- B9d1 (B9 protein domain 1)
- Chmp1a (charged multivesicular body protein 1A)
- Mdm4 (MDM4 regulator of p53)
- Intu (inturned planar cell polarity protein)
- Dmrta2 (doublesex and mab-3 related transcription factor like family A2)
- Id4 (inhibitor of DNA binding 4)
- Pax6 (paired box 6)

Exact source: MP:0000785
